FAM9A (Homo sapiens): relations recorded in curated interaction databases

FAM9A interacts with ACAD11 (IntAct/BioGRID) [PMID 26186194, 28514442, 33961781]; AFF4 (IntAct/BioGRID) [PMID 26186194, 28514442, 33961781]; AP3B1 (IntAct/BioGRID) [PMID 26186194, 28514442, 33961781]; AP3M1 (BioGRID) [PMID 26186194]; ARPC3 (IntAct/BioGRID) [PMID 32296183]; CASP6 (IntAct) [PMID 32814053]; CAVIN1 (IntAct/BioGRID) [PMID 26186194, 28514442, 33961781]; CHAT (IntAct) [PMID 32814053]; CTNNA3 (IntAct/BioGRID) [PMID 32296183]; CWC22 (IntAct/BioGRID) [PMID 26186194, 28514442, 33961781]; CYCS (IntAct) [PMID 32814053]; DMWD (IntAct) [PMID 32814053]; DR1 (IntAct) [PMID 32814053]; ESRRA (IntAct/BioGRID) [PMID 32296183]; ESRRG (IntAct/BioGRID) [PMID 32296183]; FAM9B (IntAct/BioGRID) [PMID 32296183]; FGFR3 (IntAct) [PMID 32814053]; GLE1 (IntAct) [PMID 32814053]; GOPC (IntAct/BioGRID) [PMID 26186194, 28514442, 33961781]; GRN (IntAct) [PMID 32814053]; GTF2B (IntAct) [PMID 32814053]; H2BC15 (IntAct/BioGRID) [PMID 32296183]; HIP1 (IntAct) [PMID 32814053]; HOMER1 (IntAct/BioGRID) [PMID 32296183]; HRAS (IntAct) [PMID 32814053].
FAM9A interacts with HSPB1 (IntAct) [PMID 32814053]; HTT (IntAct) [PMID 32814053]; INTS12 (IntAct/BioGRID) [PMID 32296183]; JMJD6 (IntAct/BioGRID) [PMID 23455924, 26186194, 33961781]; KDM1A (IntAct/BioGRID) [PMID 23455924]; KIF1B (IntAct) [PMID 32814053]; KMT5A (IntAct/BioGRID) [PMID 23455924]; LAMP2 (IntAct) [PMID 32814053]; LCE1E (IntAct/BioGRID) [PMID 32296183]; LMNA (IntAct) [PMID 32814053]; MCRS1 (IntAct/BioGRID) [PMID 32296183]; MLLT3 (IntAct/BioGRID) [PMID 26186194, 28514442, 32296183, 33961781]; NAB2 (IntAct/BioGRID) [PMID 32296183]; NAF1 (IntAct/BioGRID) [PMID 26186194, 28514442, 33961781]; NAP1L3 (IntAct/BioGRID) [PMID 26186194, 28514442, 33961781]; NDUFV1 (IntAct) [PMID 32814053]; NEFL (IntAct) [PMID 32814053]; NF2 (IntAct) [PMID 32814053]; NOLC1 (IntAct/BioGRID) [PMID 26186194, 28514442, 33961781]; NPM1 (IntAct/BioGRID) [PMID 30021884]; NXF1 (IntAct/BioGRID) [PMID 32296183]; PHC1 (IntAct/BioGRID) [PMID 32296183]; PICK1 (IntAct/BioGRID) [PMID 32296183]; PLXDC2 (BioGRID) [PMID 26186194]; PNN (IntAct/BioGRID) [PMID 26186194, 28514442].
FAM9A interacts with PRMT1 (IntAct/BioGRID) [PMID 23455924]; PRPF40A (IntAct) [PMID 32814053]; PRR20A (BioGRID) [PMID 32296183]; PRR20B (BioGRID) [PMID 32296183]; PRR20C (BioGRID) [PMID 32296183]; PRR20D (IntAct/BioGRID) [PMID 32296183]; PRR20E (BioGRID) [PMID 32296183]; RAN (IntAct) [PMID 32814053]; RARA (BioGRID) [PMID 30021884]; RNF151 (IntAct/BioGRID) [PMID 32296183]; RNF4 (IntAct/BioGRID) [PMID 32296183]; RNPS1 (BioGRID) [PMID 26186194]; RUNX1T1 (IntAct/BioGRID) [PMID 32296183]; SDCBP (IntAct/BioGRID) [PMID 32296183]; SH3GLB1 (IntAct) [PMID 32814053]; SPRED1 (IntAct) [PMID 32814053]; SRRM2 (IntAct/BioGRID) [PMID 26186194, 28514442]; STAC3 (IntAct/BioGRID) [PMID 32296183]; STIP1 (IntAct) [PMID 32814053]; TARDBP (IntAct) [PMID 32814053]; THAP1 (IntAct/BioGRID) [PMID 32296183]; TRAF2 (IntAct/BioGRID) [PMID 32296183]; TRAF5 (IntAct/BioGRID) [PMID 32296183]; TRIM41 (IntAct/BioGRID) [PMID 32296183]; TRIM54 (IntAct/BioGRID) [PMID 31391242].
FAM9A interacts with TXLNA (IntAct/BioGRID) [PMID 32296183]; VCX (BioGRID) [PMID 32296183]; WFS1 (IntAct) [PMID 32814053]; ZBTB6 (IntAct/BioGRID) [PMID 32296183]; ZDHHC17 (IntAct/BioGRID) [PMID 24705354]; ZFP91 (BioGRID) [PMID 32296183]; ZNF775 (IntAct/BioGRID) [PMID 32296183].